Rous sarcoma virus (strain H-19): curated Gene Ontology annotations
Source: UniProt-GOA
Evidence codes: IPI physical interaction

protein binding (molecular function, GO:0005515)
- V-SRC (Tyrosine-protein kinase transforming protein Src): enables, IPI with UniProtKB:P09619 PMID:12706723
